Lipohypertrophy
Homo sapiens, DisGeNET, all sources

UMLS: C1262113
Class: Disease or Syndrome

Score below 0.1, mostly text-mined (8):
BAAT, IL4, IL10, LEP, TGFB1, UCP1, ADIPOQ, MFN2
